Amino Acid conjugation
Homo sapiens, Harmonizome dataset Reactome Pathways 2024

Link: https://reactome.org/PathwayBrowser/#/R-HSA-156587
Set type: pathway
Association: protein-pathway associations from curated pathways
Measurement: association by literature curation

Genes (9):
ACSM1, ACSM2A, ACSM2B, ACSM4, ACSM5, GLYAT, GLYATL1, GLYATL2, GLYATL3
